Organism: Macaca mulatta
Source: Gene Ontology annotations
Aspect: molecular function
Evidence codes: IBA biological aspect of ancestor; IEA electronic annotation

Genes annotated directly (2):
- MTG1 (mitochondrial ribosome associated GTPase 1): enables, IBA; IEA
- SMOX: enables, IEA; IBA

Further genes annotated to more specific terms (1):
PAOX

GO term: polyamine oxidase activity
Catalysis of the oxidative degradation or interconversion of polyamines.
Identifier: GO:0046592
Parent terms: is a oxidoreductase activity, acting on the CH-NH group of donors, oxygen as acceptor
Child terms with annotated genes: spermine oxidase activity (1); N(1)-acetylpolyamine oxidase activity (2)
